# protein K29-linked deubiquitination

Organism: Gallus gallus
Source: Gene Ontology annotations
Aspect: biological process
Evidence codes: IEA electronic annotation; ISS sequence or structural similarity

A protein deubiquitination process in which a K29-linked ubiquitin chain, i.e. a polymer of ubiquitin formed by linkages between lysine residues at position 29 of the ubiquitin monomers, is removed from a protein.

Genes annotated directly (2):
- YOD1 (YOD1 deubiquitinase): involved in, IEA; ISS
- ZRANB1 (zinc finger RANBP2-type containing 1): involved in, IEA

Identifier: GO:0035523
Synonyms: protein K29-linked deubiquitinylation; protein K29-linked deubiquitylation
Parent terms: is a protein deubiquitination
